somatic sex determination
Drosophila melanogaster, Gene Ontology annotations

The determination of sex and sexual phenotypes in an organism's soma.

Identifier: GO:0018993
Parent terms: is a sex determination; part of multicellular organism development
Child terms with annotated genes: primary sex determination, soma (11); female somatic sex determination (8); male somatic sex determination (4)
Aspect: biological process
Evidence codes: IMP mutant phenotype; NAS non-traceable author statement; TAS traceable author statement

Genes annotated directly (6):
- Doa (Darkener of apricot): involved in, IMP PMID:26434917
- dsf (dissatisfaction): involved in, NAS PMID:10648226
- dsx (doublesex): involved in, TAS PMID:12350340
- ix (intersex): involved in, NAS PMID:10648226
- Srrm1 (Serine-arginine repetitive matrix 1): involved in, IMP PMID:24907259
- Sxl (Sex lethal): involved in, TAS PMID:12484523

Further genes annotated to more specific terms (18):
- chinmo (Chronologically inappropriate morphogenesis)
- dpn (deadpan)
- EcR (Ecdysone receptor)
- fl(2)d (female lethal d)
- gro (groucho)
- her (hermaphrodite)
- mir-1011 (mir-1011 stem loop)
- mir-bft (bereft)
- qkr58E-2 (quaking related 58E-2)
- run (runt)
- sc (scute)
- sisA (sisterless A)
- snf (sans fille)
- tai (taiman)
- tra2 (transformer 2)
- upd1 (unpaired 1)
- vir (virilizer)
- zld (zelda)
